indanol dehydrogenase activity
Rattus norvegicus, Gene Ontology annotations

Catalysis of the reaction: indan-1-ol + NAD(P)+ = indanone + NAD(P)H + H+.

Identifier: GO:0047718
Parent terms: is a oxidoreductase activity, acting on the CH-OH group of donors, NAD or NADP as acceptor
Aspect: molecular function
Evidence codes: ISO sequence orthology

Genes annotated directly (2):
- Akr1b10 (aldo-keto reductase family 1 member B10): enables, ISO
- Akr1b15 (aldo-keto reductase family 1 member B15): enables, ISO
